increased RNA level during cellular response to zinc ion starvation
Schizosaccharomyces pombe, PomBase single-locus phenotype annotations

A cell phenotype observed in the vegetative growth phase of the life cycle in which the amount of RNA measured in a cell during a cellular response to zinc ion starvation is higher than normal. Total RNA or a specific RNA may be affected.

Identifier: FYPO:0001547
Synonyms: increased RNA level during cellular response to zinc ion depletion; increased RNA level during cellular response to zinc ion deprivation; increased RNA level during cellular response to zinc ion limitation; increased RNA level during cellular response to zinc ion starvation during vegetative growth; increased RNA level during cellular response to zinc starvation; increased transcript level during cellular response to zinc ion starvation
Parent terms: is a increased RNA level during vegetative growth

Genes whose perturbation gives this phenotype (8):
- adh1AS (ncRNA): adh1AS-deltapromoter (partial_nucleotide_deletion, Not assayed or wild type, transcript expression level) PMID:23223230
- caf1 (CCR4-NOT core DEDD family RNase subunit Caf1): caf1delta (deletion, transcript expression level) PMID:39761853
- ccr4 (CCR4-Not complex subunit Ccr4): ccr4delta (deletion, transcript expression level) PMID:39761853
- loz1 (zf-C2H2 type transcription factor): loz1delta (deletion, transcript expression level) PMID:39761853; loz1-448-552 (partial_amino_acid_deletion, Not assayed or wild type, transcript expression level) PMID:24831008
- sod1 (superoxide dismutase Sod1): sod1-nmt1(3'UTR) (other, Not assayed or wild type, Western blot assay) PMID:39761853
- zhf1 (ER zinc importer, CDF family, Zhf1): zhf1delta (deletion, quantitative PCR) PMID:18637840
- zip1 (DNA-binding transcription factor Zip1): zip1delta (deletion, transcript expression level) PMID:18203864
- zip2 (zinc transporter): zip2delta (deletion, quantitative PCR) PMID:18637840
